Organism: Macaca mulatta
Source: Gene Ontology annotations
Aspect: cellular component
Evidence codes: IEA electronic annotation

Genes annotated directly (2):
- TMEM63B (transmembrane protein 63B): located in, IEA
- ABCA3 (ATP binding cassette subfamily A member 3): located in, IEA

GO term: alveolar lamellar body membrane
The lipid bilayer surrounding an alveolar lamellar body, a specialized secretory organelle found in type II pneumocytes and involved in the synthesis, secretion, and reutilization of pulmonary surfactant.
Identifier: GO:0097233
Parent terms: is a lamellar body membrane; part of alveolar lamellar body
